Organism: Homo sapiens
Source: MSigDB 2026.2.Hs, GO biological process

Members (6):
TGFBR2, BMP4, NOG, TGFB2, ID2, FGFR2

Gene set: GOBP_MEMBRANOUS_SEPTUM_MORPHOGENESIS
membranous septum morphogenesis
Exact source: GO:0003149
